# interleukin-19-mediated signaling pathway

Organism: Rattus norvegicus
Source: Gene Ontology annotations
Aspect: biological process
Evidence codes: IEA electronic annotation; ISO sequence orthology

The series of molecular signals initiated by interleukin-19 binding to its receptor on the surface of a target cell, and ending with the regulation of a downstream cellular process, e.g. transcription.

Genes annotated directly (5):
- Il19 (interleukin 19): involved in, ISO
- Il20ra (interleukin 20 receptor subunit alpha): involved in, ISO
- Il20rb (interleukin 20 receptor subunit beta): involved in, ISO
- Jak1 (Janus kinase 1): involved in, IEA; ISO
- Stat3 (signal transducer and activator of transcription 3): involved in, IEA; ISO

Identifier: GO:0140854
Synonyms: IL19-mediated signalling pathway
Parent terms: is a cytokine-mediated signaling pathway
